Structure: ventral grey horn (part 1 of 2)
Species: Mus musculus
Database: Alliance of Genome Resources curated wild-type expression
Identifier: EMAPA:18575
Parent terms: part of basal columns
Aspect: anatomical structure

Genes expressed here (648):
- Mir218-2: (TS23, RNA in situ) PMID:21267068
- Cacna1e: (TS23, RNA in situ) PMID:21267068
- Mir466c-1: (TS23, RNA in situ) PMID:21267068
- Ckmt1: (TS23, RNA in situ) PMID:21267068
- Pdlim4: (TS23, RNA in situ) PMID:21267068
- Pou6f2: (TS23, RNA in situ) PMID:21267068
- Ptdss1: (TS23, RNA in situ) PMID:21267068
- Mir291a: (TS23, RNA in situ) PMID:21267068
- Timm23: (TS23, RNA in situ) PMID:21267068
- Mir466d: (TS23, RNA in situ) PMID:21267068
- L3mbtl1: (TS23, RNA in situ) PMID:21267068
- Kcnt1: (TS23, RNA in situ) PMID:21267068
- Rnf150: (TS23, RNA in situ) PMID:21267068
- Kcnj12: (TS23, RNA in situ) PMID:21267068
- Acsl4: (TS23, RNA in situ) PMID:21267068
- Jak1: (TS23, RNA in situ) PMID:21267068
- Stim1: (TS23, RNA in situ) PMID:21267068
- Amer2: (TS23, RNA in situ) PMID:20503382
- Hoxa6 (homeobox A6): (TS23, RNA in situ) PMID:21267068
- Txlnb: (TS23, RNA in situ) PMID:21267068
- Cntn3: (TS23, RNA in situ) PMID:21267068
- Mir669a-11: (TS23, RNA in situ) PMID:21267068
- Melk: (TS23, RNA in situ) PMID:21267068
- Lrrtm1: (TS23, RNA in situ) PMID:21267068
- Capza2: (TS23, RNA in situ) PMID:21267068
- Slc24a3 (solute carrier family 24 (sodium/potassium/calcium exchanger), member 3): (TS23, RNA in situ) PMID:21267068
- Gphr: (TS23, RNA in situ) PMID:21267068
- Mien1: (TS23, RNA in situ) PMID:21267068
- C230086J09Rik: (TS23, RNA in situ) PMID:21267068
- Ywhab: (TS23, RNA in situ) PMID:21267068
- Mir676: (TS23, RNA in situ) PMID:21267068
- Fads3: (TS23, RNA in situ) PMID:21267068
- Cd81: (TS23, RNA in situ) PMID:21267068
- Zim1: (TS23, RNA in situ) PMID:21267068
- Hoxc8: (TS26, immunohistochemistry) PMID:1971213; (TS22, immunohistochemistry) PMID:1971213; 1 more
- Spon1: (TS23, RNA in situ) PMID:21267068
- Ank2: (TS21, immunohistochemistry) PMID:23728480
- Kitl: (TS23, RNA in situ) PMID:21267068
- Arhgap21: (TS23, RNA in situ) PMID:21267068
- Synpr: (TS23, RNA in situ) PMID:21267068
- Nog (noggin): (TS23, RNA in situ) PMID:21267068
- Foxb1: (TS23, RNA in situ) PMID:21267068
- Klhl1: (TS23, RNA in situ) PMID:21267068
- Smc2: (TS23, RNA in situ) PMID:21267068
- Gstm5 (glutathione S-transferase, mu 5): (TS23, RNA in situ) PMID:21267068
- Isl1 (ISL1 transcription factor, LIM/homeodomain): (TS23, immunohistochemistry) PMID:19236857; (TS24, immunohistochemistry) PMID:19236857; 2 more
- Nav2: (TS23, RNA in situ) PMID:15158073; (TS23, RNA in situ) PMID:21267068
- Arfgef3 (ARFGEF family member 3): (TS23, RNA in situ) PMID:21267068
- Gzmn: (TS23, RNA in situ) PMID:21267068
- Rgma: (TS23, RNA in situ) PMID:21267068
- Cd164: (TS23, RNA in situ) PMID:21267068
- Pde8b: (TS23, RNA in situ) PMID:21267068
- Pax8 (paired box 8): (TS23, RNA in situ) PMID:21267068
- Esyt1 (extended synaptotagmin-like protein 1): (TS23, RNA in situ) PMID:21267068
- Ncdn: (TS23, RNA in situ) PMID:21267068
- Flot1: (TS23, RNA in situ) PMID:21267068
- Mir450-1: (TS23, RNA in situ) PMID:21267068
- Adap1: (TS23, RNA in situ) PMID:21267068
- Mir466c-2: (TS23, RNA in situ) PMID:21267068
- Slc45a1: (TS23, RNA in situ) PMID:21267068
- Dock6: (TS21, immunohistochemistry) PMID:23462102
- Mir466b-5: (TS23, RNA in situ) PMID:21267068
- Sptbn4: (TS21, immunohistochemistry) PMID:23728480
- Mcu: (TS23, RNA in situ) PMID:21267068
- Mllt11 (myeloid/lymphoid or mixed-lineage leukemia; translocated to, 11): (TS21, RNA in situ) PMID:24839873
- Apba1: (TS23, RNA in situ) PMID:21267068
- Lxn: (TS23, RNA in situ) PMID:21267068
- Adam23: (TS23, RNA in situ) PMID:21267068
- Kcnk1: (TS23, RNA in situ) PMID:21267068
- Dgkk: (TS23, RNA in situ) PMID:21267068
- Cpt1a (carnitine palmitoyltransferase 1a, liver): (TS23, RNA in situ) PMID:21267068
- S100a7a (S100 calcium binding protein A7A): (TS23, RNA in situ) PMID:21267068
- Dubr: (TS23, RNA in situ) PMID:21267068
- Adhfe1: (TS23, RNA in situ) PMID:21267068
- Pbk: (TS23, RNA in situ) PMID:21267068
- Flrt1: (TS23, RNA in situ) PMID:21267068
- Atp13a2: (TS23, RNA in situ) PMID:21267068
- Slc12a5: (TS23, RNA in situ) PMID:21267068
- Lynx1: (TS23, RNA in situ) PMID:21267068
- Epha4: (TS26, RNA in situ) PMID:11438928; (TS25, immunohistochemistry) PMID:14516691
- Mir466e: (TS23, RNA in situ) PMID:21267068
- Cdhr1: (TS23, RNA in situ) PMID:21267068
- Mir433: (TS23, RNA in situ) PMID:21267068
- Bbln: (TS23, RNA in situ) PMID:21267068
- Tpm1: (TS23, RNA in situ) PMID:21267068
- P2rx5: (TS25, immunohistochemistry) PMID:23271560
- L1cam: (TS23, RNA in situ) PMID:21267068
- Begain: (TS23, RNA in situ) PMID:21267068
- Serpine2: (TS23, RNA in situ) PMID:21267068
- Mir680-3: (TS23, RNA in situ) PMID:21267068
- Defb50: (TS23, RNA in situ) PMID:21267068
- Unc5c: (TS23, RNA in situ) PMID:21267068
- Chchd10 (coiled-coil-helix-coiled-coil-helix domain containing 10): (TS23, RNA in situ) PMID:21267068
- Mir669a-9: (TS23, RNA in situ) PMID:21267068
- B230354K17Rik (RIKEN cDNA B230354K17 gene): (TS23, RNA in situ) PMID:21267068
- Mir466b-8: (TS23, RNA in situ) PMID:21267068
- Dlg2: (TS23, RNA in situ) PMID:21267068
- Ngfr: (TS23, RNA in situ) PMID:21267068; (TS21, RNA in situ) PMID:14643685
- Zfp114: (TS23, RNA in situ) PMID:21267068
- Dynlt3: (TS23, RNA in situ) PMID:21267068
- Syn2: (TS23, RNA in situ) PMID:21267068
- Gnb4: (TS23, RNA in situ) PMID:21267068
- Spc25: (TS23, RNA in situ) PMID:21267068
- Scg2: (TS23, RNA in situ) PMID:21267068
- Pla2g5: (TS23, RNA in situ) PMID:21267068
- Eml6: (TS23, RNA in situ) PMID:21267068
- Mir409: (TS23, RNA in situ) PMID:21267068
- Nek1: (TS23, RNA in situ) PMID:21267068
- Kndc1: (TS23, RNA in situ) PMID:21267068
- Lmod2: (TS23, RNA in situ) PMID:21267068
- Sbf1: (TS23, RNA in situ) PMID:21267068
- Degs1: (TS23, RNA in situ) PMID:21267068
- Fign: (TS23, RNA in situ) PMID:21267068
- Mir680-1: (TS23, RNA in situ) PMID:21267068
- Mir466b-2: (TS23, RNA in situ) PMID:21267068
- Pdlim5: (TS23, RNA in situ) PMID:21267068
- Mir207: (TS23, RNA in situ) PMID:21267068
- Pcsk6: (TS23, RNA in situ) PMID:21267068
- Lmnb1: (TS26, immunohistochemistry) PMID:16364897
- Dusp14: (TS23, RNA in situ) PMID:21267068
- Reg3b: (TS23, RNA in situ) PMID:21267068
- B3galnt1: (TS23, RNA in situ) PMID:21267068
- Mir297a-3: (TS23, RNA in situ) PMID:21267068
- Thy1: (TS23, RNA in situ) PMID:21267068
- Mir297a-2: (TS23, RNA in situ) PMID:21267068
- Esx1: (TS23, RNA in situ) PMID:21267068
- Unc5a: (TS23, RNA in situ) PMID:21267068
- Irx2: (TS23, RNA in situ) PMID:21267068
- Crim1: (TS23, RNA in situ) PMID:21267068; (TS23, RNA in situ) PMID:10642437
- Stmn3: (TS23, RNA in situ) PMID:21267068
- Asic2: (TS23, RNA in situ) PMID:21267068
- Entrep2: (TS23, RNA in situ) PMID:21267068
- Mypop: (TS23, RNA in situ) PMID:21267068
- Lin7a: (TS23, RNA in situ) PMID:21267068
- Zfp703: (TS23, RNA in situ) PMID:21267068
- Lgi2: (TS23, RNA in situ) PMID:21267068
- Scube2: (TS23, RNA in situ) PMID:21267068
- Nr5a2 (nuclear receptor subfamily 5, group A, member 2): (TS23, RNA in situ) PMID:21267068
- Akap6: (TS23, RNA in situ) PMID:21267068
- Selenom: (TS23, RNA in situ) PMID:21267068
- Sptan1: (TS23, RNA in situ) PMID:21267068; (TS21, immunohistochemistry) PMID:23728480
- Akt1: (TS21, immunohistochemistry) PMID:23462102
- Ankrd46: (TS23, RNA in situ) PMID:21267068
- Atxn2: (TS23, RNA in situ) PMID:21267068
- Epha6: (TS23, RNA in situ) PMID:21267068
- Chat: (TS23, immunohistochemistry) PMID:19236857; (TS24, immunohistochemistry) PMID:19236857
- Pfkp: (TS23, RNA in situ) PMID:21267068
- Mir582: (TS23, RNA in situ) PMID:21267068
- Mir669a-10: (TS23, RNA in situ) PMID:21267068
- Cacna2d2: (TS23, RNA in situ) PMID:21267068
- En1: (TS23, immunohistochemistry) PMID:9315901
- Ndufv1 (NADH:ubiquinone oxidoreductase core subunit V1): (TS23, RNA in situ) PMID:21267068
- Stk38: (TS23, RNA in situ) PMID:21267068
- Vit: (TS23, RNA in situ) PMID:21267068
- Scd3 (stearoyl-coenzyme A desaturase 3): (TS23, RNA in situ) PMID:21267068
- Fubp3: (TS23, RNA in situ) PMID:21267068
- Zfat: (TS23, RNA in situ) PMID:21267068
- Foxp4: (TS23, RNA in situ) PMID:21267068
- Add3: (TS23, RNA in situ) PMID:21267068
- Neo1: (TS23, RNA in situ) PMID:21267068
- Ext1: (TS23, RNA in situ) PMID:21267068
- Epha3: (TS23, RNA in situ) PMID:8812059
- Agtpbp1: (TS23, RNA in situ) PMID:21267068
- Lalba: (TS23, RNA in situ) PMID:21267068
- Spock1: (TS26, immunohistochemistry) PMID:10640720; (TS24, RNA in situ) PMID:10640720; 1 more
- Smdt1: (TS23, RNA in situ) PMID:21267068
- Slc35g2: (TS23, RNA in situ) PMID:21267068
- Lrrtm3: (TS23, RNA in situ) PMID:21267068
- Dpp6: (TS23, RNA in situ) PMID:21267068
- Hoxa10: (TS23, RNA in situ) PMID:21267068
- Adcyap1: (TS23, RNA in situ) PMID:21267068
- Brap: (TS23, RNA in situ) PMID:21267068
- 2310022B05Rik: (TS23, RNA in situ) PMID:21267068
- BC027582: (TS23, RNA in situ) PMID:21267068
- Frem2: (TS23, RNA in situ) PMID:21267068
- Cdkl4: (TS23, RNA in situ) PMID:21267068
- Il1rapl1: (TS23, RNA in situ) PMID:21267068
- Gpr17 (G protein-coupled receptor 17): (TS23, RNA in situ) PMID:21267068
- Dab1: (TS23, RNA in situ) PMID:21267068
- Foxp2: (TS23, RNA in situ) PMID:21267068
- Sh3bgrl3: (TS23, RNA in situ) PMID:21267068
- Mir669a-8: (TS23, RNA in situ) PMID:21267068
- Ufsp1: (TS23, RNA in situ) PMID:21267068
- Hck: (TS25, immunohistochemistry)
- Septin8: (TS23, RNA in situ) PMID:21267068
- Prkg1: (TS23, RNA in situ) PMID:21267068
- Slc35e1: (TS23, RNA in situ) PMID:21267068
- 4732414G09Rik: (TS23, RNA in situ) PMID:21267068
- Fabp7: (TS23, RNA in situ) PMID:21267068
- Gphn: (TS23, RNA in situ) PMID:21267068
- Gba1: (TS24, RNA in situ) PMID:11749048
- Timp4: (TS23, RNA in situ) PMID:21267068
- Adcy3: (TS23, RNA in situ) PMID:21267068
- Evx1: (TS23, RNA in situ) PMID:21267068
- Slc36a1: (TS23, RNA in situ) PMID:21267068
- Pcdh10: (TS23, RNA in situ) PMID:21267068
- Slc27a1: (TS23, RNA in situ) PMID:21267068
- Mtap: (TS23, RNA in situ) PMID:21267068
- Gpd1l: (TS23, RNA in situ) PMID:21267068
- Tmem127: (TS23, RNA in situ) PMID:21267068
- Slc61a1: (TS23, RNA in situ) PMID:21267068
- Mir329: (TS23, RNA in situ) PMID:21267068
- Mir678: (TS23, RNA in situ) PMID:21267068
- Ankrd39 (ankyrin repeat domain 39): (TS23, RNA in situ) PMID:21267068
- Nts: (TS23, RNA in situ) PMID:21267068
- Ednrb: (TS23, RNA in situ) PMID:21267068
- Rad51b: (TS23, RNA in situ) PMID:21267068
- AI593442: (TS23, RNA in situ) PMID:21267068
- Atp1b2: (TS23, RNA in situ) PMID:21267068
- Asb4: (TS23, RNA in situ) PMID:21267068
- Amy (amylase complex): (TS23, RNA in situ) PMID:21267068
- Pja2: (TS23, RNA in situ) PMID:21267068
- Kif26b: (TS23, RNA in situ) PMID:21267068
- Grk3: (TS23, RNA in situ) PMID:21267068
- Ndrg4: (TS23, RNA in situ) PMID:21267068
- 4732419C18Rik: (TS23, RNA in situ) PMID:21267068
- Sod2: (TS23, RNA in situ) PMID:21267068
- Jdp2: (TS23, RNA in situ) PMID:21267068
- Mab21l1: (TS23, RNA in situ) PMID:21267068
- Atp5mf: (TS23, RNA in situ) PMID:21267068
- Tmem178: (TS23, RNA in situ) PMID:21267068
- Itga6: (TS23, RNA in situ) PMID:21267068
- Mast4: (TS23, RNA in situ) PMID:21267068
- Ndufs1: (TS23, RNA in situ) PMID:21267068
- Cdh9: (TS23, RNA in situ) PMID:21267068
- Sox8: (TS23, RNA in situ) PMID:21267068
- Amer3: (TS23, RNA in situ) PMID:20503382
- Ret: (TS22, RT-PCR) PMID:15381279
- Tspyl2: (TS24, immunohistochemistry) PMID:12619135
- Prlr: (TS23, RNA in situ) PMID:21267068
- Krt27: (TS23, RNA in situ) PMID:21267068
- Plcl1: (TS23, RNA in situ) PMID:21267068
- Cycs (cytochrome c, somatic): (TS23, RNA in situ) PMID:21267068
- Susd2: (TS23, RNA in situ) PMID:21267068
- Irx1: (TS23, RNA in situ) PMID:21267068
- Gpc4: (TS23, RNA in situ) PMID:21267068
- Plk2: (TS23, RNA in situ) PMID:21267068
- Garnl3: (TS23, RNA in situ) PMID:21267068
- Slc2a12: (TS23, RNA in situ) PMID:21267068
- Rapgef6 (Rap guanine nucleotide exchange factor (GEF) 6): (TS23, RNA in situ) PMID:21267068
- Hprt1: (TS23, RNA in situ) PMID:21267068
- Atf6b: (TS23, RNA in situ) PMID:21267068
- Hoxc6: (TS23, RNA in situ) PMID:21267068
- Gprasp2: (TS23, RNA in situ) PMID:21267068
- Stambpl1: (TS23, RNA in situ) PMID:21267068
- Cobl: (TS23, RNA in situ) PMID:21267068
- Adamts16: (TS23, RNA in situ) PMID:21267068
- Aldh1l1: (TS23, RNA in situ) PMID:21267068
- Abtb2: (TS23, RNA in situ) PMID:21267068
- Zfhx3: (TS23, RNA in situ) PMID:21267068
- Mir382: (TS23, RNA in situ) PMID:21267068
- Abcb6: (TS23, RNA in situ) PMID:21267068
- Inka2: (TS23, RNA in situ) PMID:21267068
- Nptx1: (TS23, RNA in situ) PMID:21267068
- Hs6st2 (heparan sulfate 6-O-sulfotransferase 2): (TS23, RNA in situ) PMID:21267068
- Arid5a: (TS23, RNA in situ) PMID:21267068
- Rnpc3: (TS23, RNA in situ) PMID:21267068
- Slc13a2: (TS23, RNA in situ) PMID:21267068
- Man1a: (TS23, RNA in situ) PMID:21267068
- C2cd2l: (TS23, RNA in situ) PMID:21267068
- Slc25a1 (solute carrier family 25 (mitochondrial carrier, citrate transporter), member 1): (TS23, RNA in situ) PMID:21267068
- Tmem150c: (TS23, RNA in situ) PMID:21267068
- Dclk1: (TS23, RNA in situ) PMID:21267068
- Kcnj14: (TS23, RNA in situ) PMID:21267068
- Hoxc9: (TS23, RNA in situ) PMID:1723949
- Amer1 (APC membrane recruitment 1): (TS23, RNA in situ) PMID:20503382
- Farsa (phenylalanyl-tRNA synthetase, alpha subunit): (TS23, RNA in situ) PMID:21267068
- Acsl5 (acyl-CoA synthetase long-chain family member 5): (TS23, RNA in situ) PMID:21267068
- Tlx1: (TS23, RNA in situ) PMID:21267068
- Ctxn1: (TS23, RNA in situ) PMID:21267068
- Rimkla: (TS23, RNA in situ) PMID:21267068
- Gtf2h5: (TS23, RNA in situ) PMID:21267068
- Syt12: (TS23, RNA in situ) PMID:21267068
- Gfra2: (TS23, RNA in situ) PMID:21267068
- Bcan (brevican): (TS23, RNA in situ) PMID:21267068
- Txnrd1: (TS23, RNA in situ) PMID:21267068
- Cend1: (TS23, RNA in situ) PMID:21267068
- Lrp11: (TS23, RNA in situ) PMID:21267068
- Armcx3: (TS23, RNA in situ) PMID:21267068
- Six3: (TS23, RNA in situ) PMID:21267068
- Tubb3: (TS21, immunohistochemistry) PMID:23462102
- Tapbp: (TS23, RNA in situ) PMID:21267068
- Slc35e4: (TS23, RNA in situ) PMID:21267068
- Sncg: (TS23, RNA in situ) PMID:21267068
- Mafb: (TS23, RNA in situ) PMID:21267068
- Lypd8l: (TS23, RNA in situ) PMID:21267068
- Hcfc1r1: (TS23, RNA in situ) PMID:21267068
- C1qtnf3: (TS23, RNA in situ) PMID:21267068
- Mir468 (microRNA 468): (TS23, RNA in situ) PMID:21267068
- Cdk16: (TS23, RNA in situ) PMID:21267068
- Stk32b: (TS23, RNA in situ) PMID:21267068
- Fbxl17: (TS23, RNA in situ) PMID:21267068
- Lrrn3: (TS23, RNA in situ) PMID:21267068
- Cdan1: (TS23, RNA in situ) PMID:21267068
- Itga4: (TS23, RNA in situ) PMID:21267068
- Zbtb7c: (TS23, RNA in situ) PMID:21267068
- Onecut2: (TS23, RNA in situ) PMID:21267068
- Prrc2b: (TS23, RNA in situ) PMID:21267068
- Bsnd: (TS23, RNA in situ) PMID:21267068
- Arhgap24: (TS23, RNA in situ) PMID:21267068
- Tppp3 (tubulin polymerization-promoting protein family member 3): (TS23, RNA in situ) PMID:21267068
- Ntn1: (TS23, RNA in situ) PMID:21267068
- Slc13a1: (TS23, RNA in situ) PMID:21267068
- Kcnq3: (TS23, RNA in situ) PMID:21267068
- Slc6a5: (TS23, RNA in situ) PMID:7891186; (TS23, RNA in situ) PMID:21267068
- Mir138-1: (TS23, RNA in situ) PMID:21267068
- Arpc5l: (TS23, RNA in situ) PMID:21267068
- Tnc (tenascin C): (TS23, RNA in situ) PMID:21267068
- Grin2a: (TS23, RNA in situ) PMID:21267068
- Mir138-2: (TS23, RNA in situ) PMID:21267068
- Ncan: (TS23, RNA in situ) PMID:21267068
- Jazf1: (TS23, RNA in situ) PMID:21267068
- Fam135b: (TS23, RNA in situ) PMID:21267068
- Ppp2cb: (TS21, immunohistochemistry) PMID:23462102
- Gipc1: (TS22, RNA in situ) PMID:10414980
- Ldlr: (TS23, RNA in situ) PMID:21267068
- Adam11: (TS23, RNA in situ) PMID:21267068
- Slc1a3 (solute carrier family 1 (glial high affinity glutamate transporter), member 3): (TS26, RNA in situ) PMID:8601800; (TS23, RNA in situ) PMID:21267068
- Mir297-1: (TS23, RNA in situ) PMID:21267068
- Nefh: (TS26, immunohistochemistry) PMID:15944387
- Saraf: (TS23, RNA in situ) PMID:21267068
- Scrn1: (TS23, RNA in situ) PMID:21267068
- Trappc2: (TS23, RNA in situ) PMID:21267068
- Pcyox1: (TS23, RNA in situ) PMID:21267068
- Ccdc92: (TS23, RNA in situ) PMID:21267068
- Acadl (acyl-Coenzyme A dehydrogenase, long-chain): (TS23, RNA in situ) PMID:21267068
